Compound: zonisamide
Species: Homo sapiens
Database: DSigDB
Evidence: ChEMBL activity

Targets (1):
- AQP4 (aquaporin 4)
